GO term: histone chaperone activity
Species: Homo sapiens
Database: Gene Ontology annotations
Description: Binding to and carrying a histone or a histone complex to unload or deposit it as a nucleosome. The histone can be newly synthesized or result from nucleosome disassembly (either spontaneously, or by a histone chaperone).
Identifier: GO:0140713
Synonyms: histone carrier activity
Parent terms: is a protein carrier activity
Child terms with annotated genes: H3-H4 histone complex chaperone activity (2); H2A-H2B histone complex chaperone activity (2); ATP-dependent histone chaperone activity (3)
Aspect: molecular function
Evidence codes: IBA biological aspect of ancestor; IDA direct assay; IEA electronic annotation; IMP mutant phenotype; NAS non-traceable author statement

Genes annotated directly (11):
- ASF1A (anti-silencing function 1A histone chaperone): enables, IDA PMID:10759893; IDA (part of double-strand break repair via homologous recombination; part of replication fork processing; part of DNA repair-dependent chromatin remodeling) PMID:29478807; IEA
- PTMA (prothymosin alpha): enables, IEA
- JDP2 (Jun dimerization protein 2): enables, IEA
- ANP32E (acidic nuclear phosphoprotein 32 family member E): enables, IDA PMID:24463511
- ASF1B (anti-silencing function 1B histone chaperone): enables, IDA PMID:12842904; IDA PMID:26527279; IEA
- SPTY2D1 (SPT2 chromatin protein domain containing 1): enables, IMP PMID:26109053
- VPS72 (vacuolar protein sorting 72 homolog): enables, IMP PMID:26974126; IBA
- NAP1L1 (nucleosome assembly protein 1 like 1): enables, IDA PMID:21211722
- IPO9 (importin 9): enables, IDA PMID:30855230
- APLF (aprataxin and PNKP like factor): enables, IDA PMID:21211722; IDA PMID:29905837
- PRDM12 (PR/SET domain 12): enables, IDA PMID:26005867; IEA

Complexes and other annotated entities (6):
- HIR histone chaperone complex, UBN2 variant: enables, NAS PMID:30082790
- Nuclear histone-HAT1-associated multichaperone complex, ASF1A variant: enables, NAS PMID:30177573
- Nuclear histone-HAT1-associated multichaperone complex, ASF1B variant: enables, NAS PMID:30177573
- SRCAP chromatin remodeling complex: enables, NAS PMID:16634648
- FACT complex: enables, IDA PMID:12934006
- HIR histone chaperone complex, UBN1 variant: enables, NAS PMID:30082790

Further genes annotated to more specific terms (6):
- MYD88 (MYD88 innate immune signal transduction adaptor)
- SMARCAD1 (SNF2 related chromatin remodeling ATPase with DExD box 1)
- HIRIP3 (HIRA interacting protein 3)
- SUPT16H (SPT16 homolog, facilitates chromatin remodeling subunit)
- DAXX (death domain associated protein)
- CHAF1A (chromatin assembly factor 1 subunit A)
